asp
Homo sapiens, Harmonizome dataset Phosphosite Textmining Biological Term Annotations

Set type: biological term
Association: protein-biological term associations by occurrence of biological term in abstracts of publications describing phosphosite on protein
Measurement: association by text-mining

Genes (111):
ACACA, ACE, ADRB1, AKT1, AKT1S1, ARFGEF1, ATP6V1A, ATP7B, ATXN1, BAD, BCL2L1, C5AR2, CACNA1B, CACNA1C, CACNA1E, CALD1, CAMK1, CAMK2A, CAMK2G, CANX, CD1D, CDC25B, CDKN1B, CEACAM1, CEBPB,
CHEK1, CRY1, CRY2, CYP17A1, CYP19A1, CYP1A1, CYP3A4, EEF2K, EGLN2, EIF2AK1, EIF2S1, EZR, FADD, FGFR1, FGFR3, G6PC1, GLI1, GNA11, GRK1, GSK3A, HSPB8, HTR2C, IRF3, IRF7, ITGB1,
JUN, KIT, KRT8, MAFA, MAP1LC3B, MAP2K5, MARCKS, MARS1, METTL1, MSN, MYL12B, MYLK, NBN, NOS1, NOS2, NOS3, NR1I2, NR1I3, NR4A1, NTRK1, P2RX3, PAM, PGAM1, PINK1, PITPNA,
PLK1, PLN, PODXL, POLR2A, PPP1R12A, PPP1R16B, PPP1R1C, PPP1R9B, PRKAA1, PRKACA, PTK2, PTPRA, RAD51, RB1, RDX, RPS6KA1, RUNX2, SGK1, SGK2, SGK3, SH3GL2, SHC1, SLC4A1, SLC4A4, SLC6A3,
SRC, SREBF1, SREBF2, STAT5A, STK11, SULT2B1, TNFRSF1A, TNNI3, TP53, USO1, YWHAZ
